Organism: Mus musculus
Source: miEAA, miRTarBase mature

microRNAs (4):
mmu-miR-5125, mmu-miR-3471, mmu-miR-3110-5p, mmu-miR-136-5p

microRNA set: Dennd4c
